positive regulation of peptidyl-serine phosphorylation
Homo sapiens, Harmonizome dataset GO Biological Process Annotations 2025

Any process that activates or increases the frequency, rate or extent of the phosphorylation of peptidyl-serine. (Gene Ontology, GO_0033138)

Link: http://amigo.geneontology.org/amigo/term/GO:0033138
Set type: biological process
Association: gene-biological process associations from curated gene annotations
Measurement: association by literature curation

Genes (31):
PINK1, ERCC6, MAD2L2, TXN2, PKN1, PDCD10, STOX1, CNOT9, EIF4G1, FNIP2, EGFR, TRIM6-TRIM34, RNASE3, IL11, FNIP1, RPTOR, LIF, PFN2, IL6, TENM1, CREBL2, STK4, ARAF, IRGM, PARK7,
SPRY2, AKT1, CCM2, IFNG, BRAF, OPRD1
